# oxidoreductase activity, acting on paired donors, with incorporation or reduction of molecular oxygen, NAD(P)H as one donor, and incorporation of one atom of oxygen

Organism: Candida albicans SC5314
Source: Gene Ontology annotations
Aspect: molecular function
Evidence codes: IEA electronic annotation

Catalysis of an oxidation-reduction (redox) reaction in which hydrogen or electrons are transferred from NADH or NADPH and one other donor, and one atom of oxygen is incorporated into one donor.

Genes annotated directly (1):
- COQ6 (putative N,N-dimethylaniline monooxygenase): enables, IEA

Further genes annotated to more specific terms (8):
BNA4, SSP96, FMO1, FMO2, CAALFM_C207840WA, IFK2, CAALFM_C305840WA, CAALFM_C501290CA

Identifier: GO:0016709
Parent terms: is a monooxygenase activity; is a oxidoreductase activity, acting on paired donors, with incorporation or reduction of molecular oxygen
Child terms with annotated genes: N,N-dimethylaniline monooxygenase activity (6); kynurenine 3-monooxygenase activity (1); 3-demethoxyubiquinone 3-hydroxylase (NADH) activity (1)
